# Mafb (MAF bZIP transcription factor B) (part 1 of 2)

Organism: Mus musculus
Source: UniBind robust binding sites
Method: ChIP-seq peaks with a well-placed motif match, within 1000 bases of a transcription start site; from most of the collection's experiments

Genes with a site, most supported first (4290):
Sgk3, Eloc, D030040B21Rik, Ly96, Ptp4a1, ENSMUSG00000101223, Gm37127, Arid5a, Gm3617, Map4k4, Slc40a1, Gm31812, Gm37242, Ormdl1, Pms1, Gm28778, 1700066M21Rik, 4930558J18Rik, Casp8, Als2, Cdk15, Gm18829, Nbeal1, Cd28, Ccnyl1,
2810408I11Rik, Idh1, Gm37931, Slc11a1, Ctdsp1, Rnf25, Stk36, Dnpep, Mir6353, Pid1, Gm37447, Eif4e2, Gm19582, Ugt1a7c, Trpm8, Glrp1, Sh3bp4, Gm28199, Ube2f, Gpr35, Stk25, Gm29454, Steap3, Insig2, Gm37510,
Mgat5, Gm29599, Dyrk3, Rassf5, Ikbke, Nucks1, Ppfia4, Tmem183a, Uchl5, Ro60, Gm29170, ENSMUSG00000077516, Gm9687, Swt1, Trmt1l, 2810414N06Rik, Ncf2, Gm46246, Rnasel, Rgsl1, Gm29291, Tor1aip1, Tor1aip2, Creg1, Pogk,
Aldh9a1, ENSMUSG00000095752, Nuf2, Atf6, ENSMUSG00000053925, Fcrlb, Gm10522, Fcgr4, Fcgr3, ENSMUSG00000103983, Nectin4, Ifi207, Ifi204, Fh1, Sdccag8, Cep170, ENSMUSG00000103367, Desi2, Cox20, ENSMUSG00000086350, Psen2, Itpkb, ENSMUSG00000055676, Gm37033, Mir6904,
Gm37542, Gm37800, Mtarc1, Rab3gap2, Angel2, ENSMUSG00000097845, Flvcr1, Gm37074, Ppp2r5a, Ints7, Dtl, A130010J15Rik, Traf3ip3, Gm16897, Gm32250, Cd46, Fbxo5, Nup43, Gm48614, Gm26674, Cited2, Gm48483, ENSMUSG00000110967, Sgk1, ENSMUSG00000097705,
Gm40614, Ncoa7, Rwdd1, Dse, Gm47485, ENSMUSG00000097742, Cdk19, Zbtb24, Scml4, Gm35028, Gm48061, Gm5950, ENSMUSG00000112212, Ranbp2, P4ha1, Gm17148, Vsir, Gm17455, Pald1, Lrrc20, Srgn, Sirt1, ENSMUSG00000052426, Ipmk, Gm46234,
Ube2g2, Trpm2, Dnmt3l, Trappc10, ENSMUSG00000064317, Cstb, Midn, Fam174c, Mbd3, Adat3, Scamp4, Mob3a, Izumo4, Timm13, Apba3, Hmg20b, Gna15, Gm47697, Tdg, Gm4799, Chst11, Polr3b, ENSMUSG00000097309, Igf1, Washc3,
Mir1931, Gm18391, Tmcc3, Cep83, Cep83os, ENSMUSG00000112082, Gm34983, Mgat4c, Gm48851, Osbpl8, Rab21, ENSMUSG00000112301, Cct2, Mdm2, Rap1b, Gm4065, Gns, Tbk1, Sros1, ENSMUSG00000086499, Ptges3, Timeless, Rnf41, Smarcc2, Mir8105,
Pym1, Gm11944, Tcn2, Nf2, Ap1b1, Ewsr1, Rhbdd3, Znrf3, ENSMUSG00000084280, Plek, Cnrip1, Meis1, Aftph, ENSMUSG00000093168, B3gnt2, Pnpt1, Gm12092, Bod1, Kcnip1, Lcp2, Spdl1, Mir146, Lsm11, Med7, Gm5431,
Mrnip, Hnrnph1, ENSMUSG00000093006, Vdac1, Gm24198, Lyrm7, Hint1, Slc36a2, Slc36a1os, G3bp1, Galnt10, Gm12246, Flcn, ENSMUSG00000087249, 4930412M03Rik, Ulk2, Zswim7, Ttc19, Pigl, Ncor1, ENSMUSG00000087120, Snord49b, Snord49a, 2410006H16Rik, Pmp22,
Pik3r6, Snord118, Gm12306, Wrap53, Trp53, Cd68, Kctd11, Eif5a, Bacc1, Pelp1, Pld2, ENSMUSG00000072768, Pfn1, Camta2, Nlrp1a, Ankfy1, Haspin, Wdr81, Myo1c, Blmh, Nufip2, Myo18a, Unc119, Rab11fip4os1, Adap2os,
Zfp207, ENSMUSG00000109297, Ccl2, Ccl12, ENSMUSG00000084666, Dusp14, Lhx1, Med13, Cltc, Gdpd1, Gm11479, ENSMUSG00000096205, Mtmr4, Mir142b, Mir142, Scpep1, Tmem100, B230206L02Rik, Gm11537, Nfe2l1, Cisd3, B230217C12Rik, Fbxo47, Gm11630, Plxdc1,
Cdk12, Gm22059, Dhx58, Rab5c, Stat5b, Stat3, Plekhh3, Dhx8, Lsm12, Tanc2, Ftsj3, Psmc5, ENSMUSG00000093133, Mir3064, Nol11, Gprc5c, Cd300lb, Grb2, H3f3b, Trim47, Trim65, Acox1, Ten1, Rhbdf2, Rptor,
ENSMUSG00000085636, Bahcc1, Sirt7, Mir6936, Mafg, Asxl2, 1110002L01Rik, ENSMUSG00000077830, ENSMUSG00000112829, Itsn2, Gm3625, Ldah, 5033421B08Rik, Gm36372, Rock2, Iah1, ENSMUSG00000113669, Rnaseh1, 5430401H09Rik, Gm33308, ENSMUSG00000112865, Sypl1, 4933406C10Rik, Etv1, Pnpla8,
Gm47096, Eapp, ENSMUSG00000096349, Pnn, Fkbp3, Psma3, Dhrs7, Gm39473, Fntb, Eif2s1, Vti1b, Cox16, Gm49654, Psen1, Gm47943, ENSMUSG00000113776, Aldh6a1, Lin52, Fcf1, Arel1, Fos, Jdp2, Gm47863, Irf2bpl, Vipas39,
Ptpn21, Ttc8, Gm47132, Gm47196, Ccdc88c, Gm47650, Papola, Vrk1, Evl, Mok, 4921507G05Rik, ENSMUSG00000097081, ENSMUSG00000113926, Tmem179, Akt1, Brf1, Ighv1-47, ENSMUSG00000094787, Gdi2, ENSMUSG00000053499, Gm47514, Pfkp, Wdr37, Gm48374, Gpr137b-ps,
Gpr137b, Lyst, Psma2, Mrpl32, Elmo1, Trim27, H2ac14-ps, H2bc14, H4c11, H4c12, H3c11, Gm11290, Gm11292, Abt1, ENSMUSG00000104750, H3c6, Hfe, BC005537, Gm11365, E2f3, Serpinb6b, Serpinb9, Serpinb6a, 1110046J04Rik, Nqo2,
Gm17083, Gm47150, Fam50b, ENSMUSG00000114732, Rreb1, Txndc5, ENSMUSG00000085759, Hivep1, Ranbp9, Gm33195, Gm47460, Zfp169, ENSMUSG00000053181, Fgd3, Secisbp2, Cltb, Lman2, Dok3, Fam193b, Tifab, ENSMUSG00000113257, Ctsl, Cdk20, ENSMUSG00000113696, Zfp369,
Ptdss1, Mterf3, Gm28557, Zfp759, Zfp457, Zfp456, Gm28041, Zfp748, 9430065F17Rik, Zfp729a, ENSMUSG00000114923, Gm31219, ENSMUSG00000114522, Arrdc3, ENSMUSG00000089827, 9330111N05Rik, Gm4211, Adgrv1, ENSMUSG00000114823, Jmy, Gm47216, Gfm2, Nsa2, Gm5086, ENSMUSG00000114282,
Naip2, Slc30a5, Gm41043, Cd180, Nln, Trappc13, Trim23, Shld3, Lrrc70, 3830408C21Rik, AI197445, ENSMUSG00000098836, ENSMUSG00000099323, Pde4d, Plk2, ENSMUSG00000114307, Gm38397, Gm15326, Ankrd55, ENSMUSG00000114536, Gm41071, Mocs2, Mrps30, ENSMUSG00000097411, 4833420G17Rik,
Kctd6, Cep15, Gm49355, Il3ra, Oxsm, Gm47794, Ngly1, Gm48163, Rpl15, Nkiras1, Gng2, Anxa7, Sec24c, Ndst2, Vdac2, ENSMUSG00000114352, Lrmda, Dennd6a, Hesx1, Tasor, Ankrd28, Wdfy4, ENSMUSG00000115523, Ghitm, Tspan14,
Wdhd1, Socs4, Gm49150, Gm49189, Lgals3, Ktn1, Ttc5, Gm49342, Pnp, Rnase6, Gm26328, Abhd4, Slc7a7, Haus4, Ap1g2, Irf9, Cryl1, Fgf9, Spata13, Gm26225, Hmbox1, Ints9, Extl3, Nuggc, Trim35,
1700001G11Rik, ENSMUSG00000114618, Mir6539, ENSMUSG00000114621, R3hcc1, Rhobtb2, Sorbs3, Gm49417, Fndc3a, Gm48931, Tpt1, Gm4285, Ccdc122, Lacc1, Gm49001, Epsti1, ENSMUSG00000093684, Gm34589, Gm34643, ENSMUSG00000114980, Cln5, Mir18, Mir17, Mir17hg, Gm49031,
Pcca, Ggact, 4930594M22Rik, Fbxo4, Gm49095, Wdr70, Cplane1, ENSMUSG00000115204, Otulinl, Dap, Marchf6, Laptm4b, 9430069I07Rik, ENSMUSG00000115829, Oxr1, Dscc1, Gm22488, Gm24041, Lratd2, ENSMUSG00000097493, Tmem71, Sla, Ndrg1, ENSMUSG00000091412, Gm24787,
Ptk2, Gm49066, ENSMUSG00000099958, Ly6e, Top1mt, Pycr3, Plec, Dgat1, Adck5, Rpl8, Eif3d, Pla2g6, Gtpbp1, Apobec3, Gm23220, Ccdc134, Smdt1, Pacsin2, Nup50, Gm22818, Mapk8ip2, Gxylt1, Pus7l, Irak4, Gm49173,
Pced1b, Prkag1, Gm49437, ENSMUSG00000116506, Kcnh3, Gm16537, Dazap2, ENSMUSG00000097093, Cela1, Eif4b, ENSMUSG00000084304, Coro7, Hmox2, Gm15835, Gm25805, Hapstr1, ENSMUSG00000093897, Litaf, Txndc11, Gm49517, Gm18334, Fgd4, Ppil2, P2rx6, Lrrc74b,
Gm49684, Tango2, Dvl3, C730014E05Rik, Lsg1, ENSMUSG00000116793, Nrros, Rnf168, Slc49a4, Hspbap1, Gm9968, Rmp64, Gm22422, Gm20942, Cldnd1, Or5k1b, Gm37063, Gm11146, Gm10791, Rwdd2b, Son, Gart, Rcan1, Runx1, Gm49723,
Dyrk1a, 1600002D24Rik, Lca5l, Pcp4, B230307C23Rik, ENSMUSG00000097874, Scaf8, Gm21926, Gm49797, Dynlt1b, Rsph3b, Gm49719, ENSMUSG00000023809, Gm50433, Zfp52, 9330136K24Rik, Zfp948, Tnfrsf12a, Rnps1, D330041H03Rik, Tsc2, Nthl1, Msrb1, Hagh, Fahd1,
Stub1, Capn15, 1700022N22Rik, Luc7l, ENSMUSG00000118107, Gm50275, Nudt3, Gm49741, Snrpc, Mapk13, Gm16195, Cdkn1a, ENSMUSG00000089622, Wdr4, Gm50103, Cyp4f16, Zfp870, Tapbp, Gm19412, H2-DMb2, Btnl2, Pbx2, Gm20461, Tnxb, 1110038B12Rik,
Gm25744, Ly6g6e, Aif1, Gm16181, Flot1, Ppp1r10, Mir1894, H2-T22, Gm6034, H2-T10, ENSMUSG00000092277, ENSMUSG00000092556, Or14q1-ps1, Gtpbp2, Trerf1, Trem4, Treml6, Adgre4, Zfp119a, Zfp119b, Ticam1, Gm49887, Adgre1, Ndufv2, Washc1,
1700016K05Rik, Memo1, Yipf4, Ttc27, Rasgrp3, Cdc42ep3, Galm, ENSMUSG00000117375, Slc8a1, Srbd1, Gm22542, ENSMUSG00000073647, Mtpap, Zfp438, ENSMUSG00000117359, Gm7527, Rmc1, Npc1, Ttc39c, ENSMUSG00000117573, Mapre2, Mir6360, Mocos, Ammecr1l, Bin1,
Mir6361, Brd8, Kif20a, Sil1, Gm50149, Dnajc18, Gm50199, Pcdhgc4, Gnpda1, Lars1, ENSMUSG00000088804, Eif1a, Cep120, Smim3, Rps14, Pcyox1l, Txnl1, Wdr7, Nars1, Nedd4l, Malt1, Poli, Acaa2, ENSMUSG00000088689, Gm23119,
Smad2, Adnp2, Gm50209, Atp9b, 4930445N18Rik, Gm30889, Zfp516, Ptgr3, Zfp407, ENSMUSG00000089744, 1810055G02Rik, ENSMUSG00000097233, Clcf1, ENSMUSG00000117873, Slc29a2, Snx32, Gm31166, Slc25a45, Tm7sf2, Fermt3, Rtn3, Slc3a2, Incenp, Gm50324, Gm50345,
Mir6993, Slc15a3, ENSMUSG00000118027, Ms4a12, Ms4a1, Ms4a4a, ENSMUSG00000100529, Stx3, Lpxn, Gm50348, Vps13a, Gcnt1, Anxa1, C730002L08Rik, Mir1192, Dock8, Gm20616, ENSMUSG00000117964, Lipn, Lipa, Ifit1, Ifit1bl2, ENSMUSG00000087579, Cpeb3, Noc3l,
Sorbs1, Blnk, Marveld1, BC037704, Chuk, Gm6813, Sufu, Nt5c2, Add3, ENSMUSG00000097636, Cacul1, ENSMUSG00000092655, Zfp950, Fam107b, Frmd4a, Prpf18, Phyh, Pfkfb3, Il2ra, Mrc1, Abi1, Psd4, Fcna, Gm13358, AA645442,
Gbgt1, Spout1, Phyhd1, Bbln, Ak1, Fpgs, ENSMUSG00000085087, ENSMUSG00000106994, Zbtb6, Gm13556, Gm25081, ENSMUSG00000108210, ENSMUSG00000082931, Gm13470, Gm13481, Tank, Galnt3, Gm28638, Ttc21b, Nostrin, Ppig, Sestd1, Itga4, Itprid2, ENSMUSG00000081801,
Ctnnd1, Med19, Tmx2, Gm28635, Clp1, Timm10, Kbtbd4, Ndufs3, Slc39a13, Madd, Cd82, Apip, Cd59a, Emc7, Fmn1, ENSMUSG00000085448, Srp14, Plcb2, Hypk, Ctdspl2, Mageb3, Trim69, Shc4, Eid1, Galk2,
Ap4e1, Blvra, Nphp1, Mtln, Morrbid, Gm14011, Chchd5, AI847159, ENSMUSG00000086637, Pdyn, Ubox5, Fastkd5, Pank2, Rnf24, Prnp, Prn, Rassf2, Slc23a2, Gm14051, Tmem230, AU019990, Shld1, Crls1, Gm14104, Tmx4,
Flrt3, Kif16bos, Dstn, Dtd1, Gm11743, ENSMUSG00000001768, Nanp, Fam110a, Hck, Plagl2, E2f1, Pxmp4, Gm14215, Eif2s2, Gss, ENSMUSG00000085010, ENSMUSG00000085317, Procr, Rab5if, Ttpal, Serinc3, 0610039K10Rik, Mmp9, Elmo2, Zmynd8,
ENSMUSG00000085618, ENSMUSG00000088926, ENSMUSG00000085129, Gm14267, Cse1l, Rnf114, Spata2, Ube2v1, A530013C23Rik, Mocs3, Dpm1, ENSMUSG00000093752, Cass4, Ctsz, Gm14326, Zfp971, Lsm14b, Mrgbp, ENSMUSG00000084033, Rtel1, Gm37647, Mrps28, ENSMUSG00000088229, C030034L19Rik, Ca13,
Gm5150, Pld1, Rpl22l1, ENSMUSG00000103827, Mynn, Pik3ca, Zfp267, ENSMUSG00000092891, 1700017G19Rik, Larp1b, Pgrmc2, Slc7a11, Elf2, 5031434O11Rik, Gm38200, Serp1, Eif2a, B430305J03Rik, Ssr3, 4931440P22Rik, Arl14, ENSMUSG00000087902, Trim2, Tmem154, Prcc,
Mrpl24, Glmp, Pmf1, Sema4a, Khdc4, Gm43714, Fdps, ENSMUSG00000105204, Thbs3, Zbtb7b, Shc1, Gm23723, Gm43712, Rab13, Slc39a1, Dennd4b, Npr1, S100a4, S100a8, S100a10, Snx27, Psmd4, Gabpb2, Gm16740, Prune1,
Ensa, Vps45, H3c13, Gm42743, Gm20628, H2bc18, Txnip, ENSMUSG00000087610, Lix1l, Gm43066, Ptpn22, Ppm1j, Rap1a, Strip1, ENSMUSG00000078604, Mybphl, ENSMUSG00000088185, Vav3, S1pr1, Dph5, A930005H10Rik, Extl2, Dbt, Gclm, Camk2d,
Tifa, Papss1, Tet2, Gm42567, Gm4861, Eif4e, Mir1956, Gbp5, Gbp7, Pkn2, 9530052C20Rik, Gm43646, Sh3glb1, Clca4b, Odf2l, Bcl10, Ctbs, Prkacb, Dnajb4, Rpl29-ps1, Rabggtb, ENSMUSG00000065463, Gm43400, Srsf11, ENSMUSG00000083186,
ENSMUSG00000055216, Sdcbp, Cfap418, ENSMUSG00000106355, Virma, Pdp1, 1700123M08Rik, ENSMUSG00000085027, Pip4p2, Ripk2, Parail, Ufl1, Pnrc1, Akirin2, Rars2, Orc3, Dnaja1, Mir207, B4galt1, Ubap2, Fam219a, Dnai1, Zbtb5, 1700055D18Rik, Exosc3,
Dcaf10, Slc25a51, ENSMUSG00000083735, Txn1, Ecpas, Gm12529, ENSMUSG00000073843, Pole3, 4933430I17Rik, Tlr4, Hacd4, Gm49891, Gm12609, Caap1, ENSMUSG00000052767, Atg4c, Pde4b, Mier1, Dnai4, Cc2d1b, Gm12743, 8030443G20Rik, Faf1, ENSMUSG00000028700, ENSMUSG00000028698,
Prdx1, Ccdc163, Mmachc, Kdm4a, Gm12862, Macf1, Mir6398, ENSMUSG00000087307, Akirin1, Eva1b, Ago3, Smim12, Rbbp4, Zbtb8os, Zbtb8a, ENSMUSG00000073753, Ythdf2, Stx12, Gm13033, Nr0b2, Arid1a, Sh3bgrl3, Rsrp1, Syf2, Rcan3,
Grhl3, Pnrc2, Eloa, E2f2, C1qb, C1qa, ENSMUSG00000101493, Rcc2, Sdhb, ENSMUSG00000103366, Fblim1, Gm13059, Fhad1os1, Ube4b, H6pd, Park7, Kcnab2, Nphp4, Nadk, Mxra8, Mxra8os, Plekhn1, ENSMUSG00000105800, Gm43113, ENSMUSG00000093159,
Dbf4, Gm42660, ENSMUSG00000106269, Hycc1, Prkag2, 2900005J15Rik, Gm43776, Gm43611, Rnf32, Il6, Mapre3, ENSMUSG00000106229, Preb, Ppm1g, Nrbp1, Gm9970, Babam2, Gm43850, Fam53a, Nelfa, Gm42867, Msantd1, Trmt44, D5Ertd579e, Man2b2,
Tmem128, Gm43020, Gm43181, Gm7882, Gm43184, Gm43183, Gm42482, Tlr6, Smim14, Gm43552, ENSMUSG00000107195, ENSMUSG00000106706, Commd8, Gm43717, Tec, Scfd2, Clock, Gm34648, Dck, Pf4, Mthfd2l, ENSMUSG00000088949, Art3, Cxcl10, Scarb2,
Mrpl1, Lin54, Wdfy3, ENSMUSG00000106492, Slc10a6, Aff1, Mir5619, Gm43545, Spp1, Gm43855, Lrrc8b, ENSMUSG00000105826, Zfp1007, Chek2, Hscb, Pitpnb, ENSMUSG00000085713, Alkbh2, Myo1h, Sirt4, Bicdl1, Taok3, Gm43274, Rasal1, Acad12,
Arpc3, P2rx7, Vps33a, Gm43661, Kmt5a, Snrnp35, Ncor2, Nipsnap2, Asl, ENSMUSG00000106691, Gm42884, Ccl24, Ywhag, Vgf, Mepce, Zcwpw1, Mir25, Mir106b, Mir93, Nxpe5, Lamtor4, Pvrig, Zfp68, Gm42815, Gpr146,
Chlsn, Micall2, Gm16122, ENSMUSG00000087248, Chst12, Daglb, Kpna7, D5Ertd605e, Katnal1, Gm15408, Bet1, Pon3, Pon2, Gm20619, Samtor, Gpr85, Tfec, St7, Gm42852, Snd1, Hilpda, Calu, Irf5, Smkr-ps, Lncpint,
2210408F21Rik, Mkln1, Mkln1os, Exoc4, Tmem140, Luc7l2, Tbxas1, Clec5a, Trbv10, ENSMUSG00000107943, Ccdc126, Hoxa9, Tax1bp1, Gm43966, Gm44049, Pyurf, Gadd45a, E230016M11Rik, Immt, Gm44771, Ptcd3, ENSMUSG00000108371, Sh2d6, Tgoln1, Dnah6,
Suclg1, Gm45145, Loxl3, Dok1, Rtkn, Nagk, 1600020E01Rik, Aak1, 2610306M01Rik, Nfu1, Gfpt1, Gm44418, ENSMUSG00000108118, Isy1, Slc6a6, ENSMUSG00000108574, Slc25a26, ENSMUSG00000108185, Mitf, Foxp1, Gm44439, Itpr1, Creld1, Hrh1, Gm17482,
Tsen2, ENSMUSG00000081805, H1f8, Washc2, 9530062K07Rik, Rad52, ENSMUSG00000097831, Gm44227, Gm16556, C3ar1, Clec4a1, Clec4a2, Gm43971, Gpr162, Zfp384, Nop2, Gapdh, ENSMUSG00000106843, Itfg2, ENSMUSG00000107946, Clec2f, Klra2, Gm17088, Gm44086, Itpr2,
Fgfr1op2, Ints13, Med21, Resf1, Tarm1, Tsen34, Mboat7, Rps9, Pira13, Pira12, Lair1, Leng8, D030047H15Rik, Leng9, Gm44881, Tmem86b, Ppp6r1, Gm44878, Brsk1, Zfp787, Zfp444, Zfp418, Rps5, Zfp324, Napa,
C5ar2, Gm25134, Gm44698, B9d2, Ccdc97, Gm20479, ENSMUSG00000087371, Hnrnpl, Ryr1, Zfp84, Gm17199, Zfp27, Mir7668, Gm26920, Zfp566, Zfp146, Gm5113, Cox7a1, 1700020L13Rik, Wdr62, Cd22, Hpn, Gramd1a, Pepd, Gm44573,
Zfp715, Cd33, Klk1b7-ps, Kcnc3, ENSMUSG00000109491, Trpm4, ENSMUSG00000076036, Tubgcp5, Gm44616, Klf13, Gm32633, Aen, Arpin, Idh2, Gm45206, Ngrn, Vps33b, Blm, Gm39043, ENSMUSG00000109341, Gm44704, Gm44861, Rps3, Snord15a, Chrdl2,
Gm44648, Folr2, Folr1, Rhog, Or51r1, Rrp8, Ilk, Tpp1, Gm23100, ENSMUSG00000099803, Lyve1, Zbed5-ps, Mical2, Copb1, Arl6ip1, Igsf6, Cog7, Gm44987, Tnrc6a, Il4ra, Nupr1, Sgf29, 2510046G10Rik, Coro1a, Gm57854,
Maz, Hsd3b7, Pycard, Gm45205, Gm44850, Abraxas2, Zranb1, Mki67, Bnip3, Bet1l, Ric8a, Gm45785, Pgghg, Lsp1, Kcnq1ot1, Abhd13, Lig4, 4931415C17Rik, Thsd1, Gpat4, ENSMUSG00000103925, Gm26714, ENSMUSG00000110127, Lsm1, Bag4,
Gm31898, Erlin2, Eif4ebp1, Wrn, Gtf2e2, ENSMUSG00000049476, ENSMUSG00000110015, Msr1, Gm16192, Frg1, Irf2, Neil3, Marchf1, Zfp963, Slc25a42, Ankle1, Gm45820, Zfp827, Gm30329, Gm18001, Ptger1, Zswim4, Gm50464, Rad23a, Wdr83,
Wdr83os, 1700051O22Rik, 4921524J17Rik, Adcy7, Rbl2, Nup93, Arl2bp, Polr2c, Gins3, Nae1, Ca7, Atp6v0d1, ENSMUSG00000104168, Cenpt, Zfp90, ENSMUSG00000054069, Nfat5, Zfp821, Ap1g1, Mlkl, Zfp1, Maf, Cmip, Osgin1, Usp10,
ENSMUSG00000092329, ENSMUSG00000097812, Aprt, Spg7, Disc1, Ntpcr, Gm45805, Tomm20, Mmp13, Mmp12, Mmp8, Maml2, Zfp426, Zfp266, Fbxl12os, Gm48069, Tmed1, ENSMUSG00000111856, Herpud2, Gm29642, Gm48796, St3gal4, 4930581F22Rik, Ei24, Slc37a2,
Siae, Spa17, Or8g2, ENSMUSG00000111189, Gm16096, Ubash3b, Cbl, Gm47230, Ube4a, Gm47596, Gm20612, Sik3, Bco2, Il18, Fdx1, Cul5, Gm16124, Slc35f2, Dmxl2, Gm37842, Clk3, Adpgk, Lrrc49, ENSMUSG00000052143, ENSMUSG00000088743,
Fem1b, 2300009A05Rik, Gm16759, Aagab, Iqch, ENSMUSG00000093759, Gm48855, Clpx, ENSMUSG00000111092, Gm23428, Sltm, Atosa, ENSMUSG00000065037, C920006O11Rik, Eef1a1, Slc17a5, Sh3bgrl2, Tent5a, Cyb5r4, Tmed3, Dipk2a, Atr, 1700065D16Rik, ENSMUSG00000097777, ENSMUSG00000102097,
Slc25a36, Stag1, Uba5, Acad11, Mrpl3, Manf, ENSMUSG00000090207, Zmynd10, Naa80, Cdhr4, Gm20662, 4930447F24Rik, Shisa5, Trex1, Gm42432, Prss50, Pdcd6ip, Cnot10, Xirp1, Cx3cr1, ENSMUSG00000111792, Gm24044, Gm26448, Rpl14, Sec22c,
Ss18l2, Gm26797, Gm47128, Tcaim, Tmem42, Gm9856, Gm49323, Cxcr6, Gm2774, Ccr3, Tfe3, Tbc1d25, Ddx3x, Gpr34, Cask, Gm14636, Zfp300, Steep1, Nkrf, Elf4, Plac1, ENSMUSG00000058932, Ints6l, Arhgef6, ENSMUSG00000105367,
Cd99l2, Vma21, Haus7, Ikbkg, Gab3, ENSMUSG00000088278, Pdk3, Gm9051, Igbp1, Ercc6l, ENSMUSG00000098262, Gm14860, ENSMUSG00000081004, Magt1, Diaph2, Tsc22d3, Tmem164, Iqsec2, Acot9, Mospd2, Gm1720, Gm15232, Tmsb4x, Tlr8, Mid1,
G530011O06Rik, Tcea1, Rgs20, Atp6v1h, St18, Adhfe1, Gm29520, Gm37409, Ncoa2, Gm38342, ENSMUSG00000102766, Ogfrl1, Lmbrd1, Phf3, Dst, Txndc9, Cnot11, Il1r1, Poglut2, Bivm, 4930521E06Rik, Nabp1, Gls, Nab1, Nemp2,
Stk17b, 4930444A19Rik, Coq10b, ENSMUSG00000103030, Plcl1, Gm36986, Aox1, Ppil3, Nif3l1, Gm20257, Tmem237, ENSMUSG00000097573, Wdr12, Creb1, Mettl21a, Crygd, Rpe, Kansl1l, Gm27934, Bard1, ENSMUSG00000094050, ENSMUSG00000093956, Xrcc5, Rpl37a, Mir1928,
Tmbim1, Catip, Ttll4, Abcb6, Farsb, Utp14b, Dock10, Mff, Agfg1, ENSMUSG00000093782, Gm37959, Sp110, Gm16094, Mir8096, ENSMUSG00000094834, 9930111H07Rik, Psmd1, Gm37914, Nucleolin, ENSMUSG00000073627, Inpp5d, Sag, ENSMUSG00000103996, Usp40, Gm15373,
Ugt1a6b, Ugt1a6a, Gm15374, Ugt1a5, Hjurp, ENSMUSG00000101662, Ramp1, ENSMUSG00000083064, Asb1, Cops9, Ankmy1, Pask, Ppp1r7, Farp2, D2hgdh, Pdcd1, Fam174a, ENSMUSG00000103973, ENSMUSG00000067017, ENSMUSG00000100247, Bcl2, Serpinb12, Serpinb8, Tmem185b, Marco,
Gm37174, ENSMUSG00000101791, Slc35f5, Dars1, Rab29, ENSMUSG00000088779, Cdk18, Gm29629, F730311O21Rik, Chit1, Syt2, Gm26783, Ube2t, Rnpep, Kif21b, Gm15850, Gpr25, Camsap2, ENSMUSG00000097113, Gm4258, Dennd1b, Gm37423, Zbtb41, Cfh, Tpr,
Odr4, ENSMUSG00000079138, A830008E24Rik, Ier5, Xpr1, Cep350, ENSMUSG00000102833, ENSMUSG00000102964, Tor3a, Fam20b, ENSMUSG00000049881, Rasal2, Cacybp, 4933417C20Rik, Gm36975, Rabgap1l, Gm37653, Zbtb37, Gas5, Mir214, Scyl3, Mpc2, Dcaf6, ENSMUSG00000103242, Pou2f1,
Tada1, ENSMUSG00000088246, Pbx1, Hsd17b7, 3110045C21Rik, Uhmk1, 4930500M09Rik, Dusp12, Gm26620, Fcgr2b, Mpz, Sdhc, Fcer1g, Dedd, Klhdc9, Gm37010, Slamf1, Ncstn, Copa, Pigm, ENSMUSG00000104351, Cfap45, Ifi209, Ifi205, Gm37706,
Gm15480, Parp1, Trp53bp2, ENSMUSG00000073482, Disp1, 1700112H15Rik, Lyplal1, Rrp15, ENSMUSG00000097784, Spata17, Gpatch2, Vash2, Tatdn3, Nsl1, Atf3, Traf5, Gm26879, Plxna2, Gm37334, Mir29b-2, Mir29c, Plekhg1, Esr1, Ipcef1, Ulbp1,
Gm30906, Ust, Gm48281, 4930598N05Rik, Gm48324, Shprh, Fbxo30, Utrn, Stx11, Adat2, Pex3, Pex7, Gm33619, ENSMUSG00000097107, ENSMUSG00000097352, ENSMUSG00000097012, Tbpl1, LOC139637970, Rps12, Enpp1, Epb41l2, Gm48045, Trappc3l, Calhm5, Nt5dc1,
Frk, Gm38231, Traf3ip2os1, Mfsd4b3-ps, Fig4, Ak9, Smpd2, Ppil6, Cd164, Cep57l1, Sesn1, Snx3, Gm6983, Gm49339, Lilrb4b, Gm20597, Gja1, Hsf2, 4930467K11Rik, Fabp7, Lims1, Mcu, ENSMUSG00000071280, Dnajb12, Psap,
Unc5b, Vps26a, Ddx50, Rufy2, Jmjd1c, Gm32515, Arid5b, Rhobtb1, A930033H14Rik, Gstt2, S100b, Dip2a, Pofut2, Gm10941, Pwp2, Agpat3, Gm47992, Kiss1r, R3hdm4, Arhgap45, Slc39a3, Thop1, Zbtb7a, Eef2, Nfic,
Gna11, ENSMUSG00000112110, Txnrd1, Slc41a2, Aldh1l2, Nuak1, Gm47962, Tcp11l2, Gm25657, Ric8b, Mterf2, Cry1, Abtb3, Fbxo7, ENSMUSG00000097692, Slc17a8, Scyl2, 1500026H17Rik, Gm32468, Elk3, Lta4h, Metap2, ENSMUSG00000089146, Socs2, Nudt4,
Gm47719, Gm47718, ENSMUSG00000094523, ENSMUSG00000111981, ENSMUSG00000055108, ENSMUSG00000112544, Gm18409, Rlig1, Gm19233, Nap1l1, Gm5176, Glipr1, Thap2, Frs2, Cpsf6, Nup107, Gm47899, Helb, Irak3, Gm48118, ENSMUSG00000111926, Gm35696, Xpot, Gm35865, Ppm1h,
Mir8104, Gm36208, Mon2, Inhbe, R3hdm2, ENSMUSG00000040195, ENSMUSG00000087163, Baz2a, Myl6b, Esyt1, Suox, Cd63, Slc35e4, Gm11956, Osm, Mtmr3, Gm11961, Dbnl, Gck, Gm22123, Snora9, Snhg15, Ccm2, Peli1, Ugp2,
Gm12043, Gm12057, Rtn4, Eml6, Sptbn1, Acyp2, Psme4, Asb3, Erlec1, Gm12148, ENSMUSG00000045877, Ttc1, Ublcp1, Irgm1, Mgat4b, Canx, Rufy1, Cdkl3, Zcchc10, Kif3a, A430108G06Rik, Mir7671, ENSMUSG00000081098, Slc22a4, Cdc42se2,
Slc36a1, Or5af2, Zfp39, ENSMUSG00000086063, Trim11, 2310058D17Rik, Guk1, Mrpl55, 2610507I01Rik, ENSMUSG00000081262, Map2k3, Map2k3os, Gm45605, Mapk7, Akap10, Specc1, Trpv2, Lrrc75a, Mmgt2, Fbxw10, ENSMUSG00000086677, ENSMUSG00000085532, Map2k4, Zkscan6, Stx8,
Pik3r5, Per1, Alox8, Kcnab3os, Shbg, Mir467f, Senp3, Tnfsf13os, Polr2a, Gps2, Cxcl16, Zmynd15, Nlrp1b, Spns3, Atp2a3, Cluh, Tsr1, Srr, Smg6, Mir212, 1700016P03Rik, Rpa1, Smyd4, Rilp, Pitpna
